microRNA set: cellular response to insulin stimulus
Species: Homo sapiens
Database: miEAA, miRPathDB GO Biological process mature

microRNAs (29):
- hsa-miR-105-5p
- hsa-miR-125a-5p
- hsa-miR-126-3p
- hsa-miR-128-3p
- hsa-miR-130a-3p
- hsa-miR-133a-3p
- hsa-miR-133b
- hsa-miR-135a-5p
- hsa-miR-138-5p
- hsa-miR-143-3p
- hsa-miR-145-5p
- hsa-miR-155-5p
- hsa-miR-182-5p
- hsa-miR-184
- hsa-miR-185-5p
- hsa-miR-200b-3p
- hsa-miR-200c-3p
- hsa-miR-21-5p
- hsa-miR-22-3p
- hsa-miR-223-3p
- hsa-miR-3177-3p
- hsa-miR-339-3p
- hsa-miR-33a-5p
- hsa-miR-429
- hsa-miR-448
- hsa-miR-486-5p
- hsa-miR-625-3p
- hsa-miR-708-5p
- hsa-miR-96-5p
